PMC8481886-Table 1.xlsx-A subsets-iMSC UC MSC Bone Marrow MSC Adipose Tissue MSC MSC
Homo sapiens, Enrichr library Rummagene transcription factors

Study: PMC8481886
Set type: gene sets mined from supplementary tables of open-access papers
Resource: https://rummagene.com/

Genes (57):
AKR1C1 AKR1C2 AKR1C3 AKR1C4 AOX1 AQP11 ARHGAP31 ARRDC4 BMPER BST1 CARMIL1 CCDC137 CCL26 CDA FHOD3 GDPD5 GFRA1 GRIA3 HERC3 HERC6 IFI30 IFIT3 ITGA1 KRT33A MEIS3
MEIS3P1 MEIS3P2 MID2 MSC NAT1 NAT2 NEK7 NXPH4 OAS3 PCGF5 PCTP PML PODN PPP1R3D RAB3IL1 RAET1E RAET1G RAET1L RAP1A RASSF2 REEP3 RHOU SLC1A3 SLC9B2 SULF2
TIPE3 TMEM171 TMEM63A TNFRSF11B TP53I11 ZFP3 ZNF219
